Organism: Candidozyma auris
Source: Gene Ontology annotations
Aspect: molecular function
Evidence codes: IEA electronic annotation

Genes annotated directly (1):
- B9J08_005018: enables, IEA

Further genes annotated to more specific terms (111):
- B9J08_003485
- CJI97_005448
- CJI97_001416
- B9J08_002531
- B9J08_001543
- B9J08_003405
- B9J08_000820
- CJI97_002826
- CJI97_000312
- B9J08_002808
- B9J08_004323
- CJI97_000352
- B9J08_005365
- CJI97_005423
- CJI97_005446
- B9J08_000754
- CJI97_000382
- CJI97_004116
- CJI97_003771
- B9J08_003905
- CJI97_005101
- B9J08_002153
- SET1 (histone methyltransferase SET1)
- CJI97_002540
- B9J08_003890
- CJI97_003528
- B9J08_003631
- B9J08_004798
- B9J08_002537
- B9J08_000999
- CJI97_002053
- CJI97_001533
- B9J08_002508
- CJI97_002076
- CJI97_002618
- CJI97_003171
- CJI97_002863
- CJI97_003919
- CJI97_005154
- DOT1 (histone methyltransferase DOT1)
- B9J08_002752
- B9J08_001879
- CJI97_002269
- CJI97_001173
- CJI97_002082
- B9J08_002775
- CJI97_000822
- CJI97_002948
- CJI97_002756
- CJI97_003188
- CJI97_001628
- CJI97_000393
- CJI97_004654
- CJI97_003016
- CJI97_005333
- CJI97_002464
- B9J08_001451
- CJI97_001766
- B9J08_000352
- B9J08_005069
- SET2 (histone methyltransferase SET2)
- B9J08_003454
- CJI97_003704
- B9J08_004976
- B9J08_001923
- B9J08_002381
- B9J08_002078
- B9J08_003116
- B9J08_001073
- CJI97_001019
- B9J08_005530
- CJI97_004600
- B9J08_003696
- B9J08_001803
- CJI97_005564
- CJI97_005452
- B9J08_003098
- CJI97_002511
- B9J08_000393
- B9J08_000193
- B9J08_005363
- B9J08_003846
- CJI97_003863
- B9J08_003377
- ERG6 (sterol 24-C-methyltransferase)
- CJI97_002610
- CJI97_002584
- CJI97_005058
- CJI97_003917
- CJI97_003452
- CJI97_001000
- B9J08_001430
- B9J08_003844
- CJI97_003480
- CJI97_000195
- B9J08_000915
- B9J08_002703
- B9J08_000312
- B9J08_004975
- B9J08_002892
- B9J08_002943
- CJI97_001859
- B9J08_005369
- CJI97_000151
- CJI97_003428
- CJI97_005307
- B9J08_004852
- CJI97_000838
- B9J08_005481
- B9J08_002973
- CJI97_004863

GO term: transferase activity, transferring one-carbon groups
Catalysis of the transfer of a one-carbon group from one compound (donor) to another (acceptor).
Identifier: GO:0016741
Parent terms: is a transferase activity
Child terms with annotated genes: methyltransferase activity (99); hydroxymethyl-, formyl- and related transferase activity (8); carboxyl- or carbamoyltransferase activity (4)
